Set: Adrenomyeloneuropathy
Species: Homo sapiens
Database: Harmonizome dataset DisGeNET Gene-Disease Associations
Link: https://www.disgenet.org/browser/0/1/0/C1527231
Set type: disease
Association: gene-disease associations curated from genetic association studies
Measurement: genetic association by data aggregation from genome-wide association and other genetic association studies

Genes (36):
IL1B, MBOAT2, ABCD4, SOD2, AMN, PMP22, SLC27A2, DMPK, POU5F1, PEX26, MFAP1, PEX13, GJB1, GPAT2, POMC, ABCD2, BRD2, CDX2, IFNG, ELOVL1, ABCD1, CXCL8, HMOX1, TREM2, PLA2R1,
SPHK1, KRT20, PLXNA2, TTR, APRT, ABCD3, ALB, SATB2, PRKAA1, CD1D, TNF
